ZCWPW2 (Homo sapiens): relations recorded in curated interaction databases

ZCWPW2 interacts with HSF2BP (IntAct/BioGRID) [PMID 32296183]; PBX2 (IntAct/BioGRID) [PMID 32296183]; SUZ12 (BioGRID) [PMID 27634302]; UBC (BioGRID) [PMID 23314748].